ATOH8 (Homo sapiens): relations recorded in MSigDB transcription factor motif sets

ATOH8 has its expression controlled by ELF2; ETS1; ETS2; FOXA1; FOXC1; FOXF2; FOXJ1; FOXO4; JUN; LEF1; MAX; MYC; MYOD1; MYOG; PAX4; REPIN1; STAT5A; TFAP4; ZBTB18; ZEB1.